Relations of Homo sapiens DGKB in curated interaction databases, through Pathway Commons

DGKB interacts with KRT31 (IntAct/BioGRID) [PMID 17353931]; PCDHB5 (IntAct/BioGRID) [PMID 17353931].